# ZNF577 human tf ARCHS4 coexpression

Organism: Homo sapiens
Source: Enrichr library ARCHS4 TFs Coexp
Set type: genes whose expression correlates most with the named gene across public RNA-seq samples
Resource: http://amp.pharm.mssm.edu/archs4

Genes (299):
AC004461.4, AC009060.1, AC069257.6, AC073264.6, AC074141.3, AC074338.4, ACBD6, ACOXL, ACP3, ACP4, ADCY10P1, AEBP2, AKAP9, AKR1B15, AL365202.1, ANKAR, ANKRD10, ANKRD12, ANKRD20A19P, ANKRD20A5P, APC, AR, ARFGEF3, ARHGEF38, ARID1B,
ARID4B, ARL17B, ARRDC3, ARSG, ASB3, ASB4, ASPN, ATP8A2, ATRX, BAZ2B, BBIP1, BKGD, BLACE, BNC2, BNIP3P18, BPTF, BRWD1, C1QTNF3, C6orf163, CA5B, CABP4, CACNB4, CCDC169, CCDC30, CCDC66,
CCL11, CDKL3, CEP112, CEP95, CERS5, CFAP69, CFL1P1, CH507-42P11.2, CHRNA2, CLK3, CNTNAP2, COL10A1, CPLANE1, CRISPLD2, CRYZL1, CSNK1A1, CTC-359D24.3, CTD-2224J9.8, CTD-2301A4.3, CTD-2521M24.13, CTD-2554C21.2, CTD-2568A17.1, CTD-2666L21.1, CTSLP2, CXADR,
CYCSP24, CYP4F8, DAAM1, DELEC1, DIABLO, DMAC2, DNAH10OS, DOP1B, DPY19L2, DPYSL2, DYNAP, EFCAB5, EFCAB6, EPHA5, EPPIN, ERG, ERV3-1, ETFBKMT, ETNK1, FER1L5, FOXG1, FOXL2NB, GDAP1, GGNBP1, GHRH,
GLIPR1L2, GOLGB1, GPR22, GRHL2, GSG1, GXYLT2, GYG2P1, HLCS, HNRNPA1P72, HNRNPH1, HOMER2, HSBP1L1, IFT74, IKZF4, ING1, INTS6, INTU, IPO5P1, IQCF3, IZUMO1, JAKMIP2, KCNV1, KDM6A, KIAA1217, KIFAP3,
KLK2, KLK4, KLKP1, KRABD2, KRABD4, KRABD5, KRT17P5, LDHAL6CP, LHCGR, LINC02210, LMO3, LRRTM4, LUM, LUZP2, MAP4K5, MAPK1IP1L, MGAT4EP, MICD, MORF4L1, MRPL42, MYCBPAP, NBEA, NBEAP1, NFIA, NKX3-1,
NR2C1, NXNL2, OMD, OR7E47P, PAAF1, PABPC1P11, PABPC1P7, PAPOLG, PCDHB2, PIGH, PIGP, PKD1L2, POGLUT1, POLHP1, POLR1HASP, PPP1R12A, PSMG3, PTBP2, RANBP17, RBM4B, RGPD1, RGPD5, RIMKLB, RNF152, RO60,
RP1-34B20.4, RP1-76C18.1, RP11-124L9.2, RP11-15G8.1, RP11-175G14.2, RP11-175P13.3, RP11-203I2.2, RP11-268I9.1, RP11-307A17.2, RP11-33B1.1, RP11-386I23.1, RP11-397G17.1, RP11-455G16.1, RP11-484L7.2, RP11-490K7.4, RP11-619A10.1, RP11-646I6.3, RP11-681L4.2, RP11-739N20.3, RP11-749H20.3, RP11-864J10.2, RP13-93L13.1, RP3-449O17.1, RP5-1163L11.2, RPGRIP1L,
RPL23AP66, RPL7L1P10, RRN3P1, RUFY2, SAR1A, SBNO1, SCN11A, SEMG1, SEMG2, SFRP4, SIM2, SLC22A25, SLCO1B7, SOX11, SOX30, SOX4, SPATA6L, SPATA7, SPON2, STEAP2, STRN3, SUGT1, SUZ12P1, TAS2R13, TBC1D23,
TBCK, TBL1XR1, TDRD1, TEX13D, TEX35, TIA1, TMEM212, TMEM213, TMEM25, TMPRSS11BNL, TMPRSS2, TOPORS, TP53BP1, TPM3P9, TRAPPC3L, TRGV9, TRPM8, TSPAN6, TTC3, TTC34, TUB, TUT4, UBE2D4, UBE2Q2P2, UBE2V2,
UBE2W, UBXN2B, UIMC1, USP8P1, VN1R83P, WTAP, WTAPP1, XRRA1, ZBED11, ZDHHC15, ZFP82, ZFR2, ZNF250, ZNF253, ZNF286A, ZNF286B, ZNF292, ZNF382, ZNF385B, ZNF418, ZNF432, ZNF441, ZNF451, ZNF462, ZNF471,
ZNF486, ZNF542P, ZNF549, ZNF559, ZNF562, ZNF570, ZNF597, ZNF610, ZNF611, ZNF613, ZNF614, ZNF615, ZNF626, ZNF649, ZNF667, ZNF713, ZNF738, ZNF761, ZNF814, ZNF841, ZNF880, ZNF891, ZNF91, ZPBP2
